# RP11-946L20.2

Organism: Homo sapiens
Source: miEAA, NPInter mature

microRNAs (1):
- hsa-miR-375-3p
